pectoral girdle and thoracic body wall musculature
Mus musculus, Alliance of Genome Resources curated wild-type expression

Identifier: EMAPA:17747
Parent terms: part of trunk musculature
Child terms with annotated genes: pectoral girdle and thoracic body wall muscle (82); deltoid pre-muscle mass (1); shoulder muscle (17)
Aspect: anatomical structure

Genes expressed here (48):
- Trub1 (TruB pseudouridine (psi) synthase family member 1): (TS23, RNA in situ) PMID:21267068
- Rhpn1 (rhophilin, Rho GTPase binding protein 1): (TS23, RNA in situ) PMID:21267068
- Clmn (calmin): (TS23, RNA in situ) PMID:21267068
- Hs6st2 (heparan sulfate 6-O-sulfotransferase 2): (TS22, RNA in situ) PMID:15499561
- Slc5a6 (solute carrier family 5 (sodium-dependent vitamin transporter), member 6): (TS23, RNA in situ) PMID:21267068
- Uck2 (uridine-cytidine kinase 2): (TS23, RNA in situ) PMID:21267068
- Pxylp1 (2-phosphoxylose phosphatase 1): (TS23, RNA in situ) PMID:21267068
- Pitx2 (paired-like homeodomain transcription factor 2): (TS21, knock-in reporter) PMID:17166778; (TS22, knock-in reporter) PMID:17166778
- Mmp8 (matrix metallopeptidase 8): (TS23, RNA in situ) PMID:21267068
- Filip1l (filamin A interacting protein 1-like): (TS23, RNA in situ) PMID:21267068
- Dnajb5 (DnaJ heat shock protein family (Hsp40) member B5): (TS23, RNA in situ) PMID:21267068
- Aldoart2 (aldolase 1 A, retrogene 2): (TS23, RNA in situ) PMID:21267068
- Hoxa9 (homeobox A9): (TS21, RNA in situ) PMID:7768176
- Fap (fibroblast activation protein): (TS23, RNA in situ) PMID:21267068
- Arhgap36 (Rho GTPase activating protein 36): (TS23, RNA in situ) PMID:21267068
- Spp1 (secreted phosphoprotein 1): (TS23, RNA in situ) PMID:21267068
- Nat10 (N-acetyltransferase 10): (TS23, RNA in situ) PMID:21267068
- Ndufaf4 (NADH:ubiquinone oxidoreductase complex assembly factor 4): (TS23, RNA in situ) PMID:21267068
- Serpina5 (serine (or cysteine) peptidase inhibitor, clade A, member 5): (TS24, RNA in situ) PMID:20229239
- Il16 (interleukin 16): (TS23, RNA in situ) PMID:21267068
- Zfp663 (zinc finger protein 663): (TS23, RNA in situ) PMID:21267068
- Ncmap (noncompact myelin associated protein): (TS23, RNA in situ) PMID:21267068
- Ssr4 (signal sequence receptor, delta): (TS23, RNA in situ) PMID:21267068
- Acta2 (actin alpha 2, smooth muscle, aorta): (TS22, immunohistochemistry) PMID:25727890; (TS21, immunohistochemistry) PMID:25727890
- Ankrd1 (ankyrin repeat domain 1): (TS22, RNA in situ) PMID:9382869
- Art5 (ADP-ribosyltransferase 5): (TS23, RNA in situ) PMID:21267068
- Tnfaip8 (tumor necrosis factor, alpha-induced protein 8): (TS23, RNA in situ) PMID:21267068
- Col14a1 (collagen, type XIV, alpha 1): (TS23, RNA in situ) PMID:21267068
- Rspo3 (R-spondin 3): (TS23, RNA in situ) PMID:21267068
- Rxrg (retinoid X receptor gamma): (TS23, RNA in situ) PMID:8199055
- Alb (albumin): (TS23, RNA in situ) PMID:21267068
- Dpyd (dihydropyrimidine dehydrogenase): (TS23, RNA in situ) PMID:21267068
- Adam10 (a disintegrin and metallopeptidase domain 10): (TS23, RNA in situ) PMID:21267068
- C1qtnf3 (C1q and tumor necrosis factor related protein 3): (TS23, RNA in situ) PMID:21267068
- Sec16b (SEC16 homolog B, endoplasmic reticulum export factor): (TS23, RNA in situ) PMID:21267068
- Epha3 (Eph receptor A3): (TS23, RNA in situ) PMID:21267068
- Vegfb (vascular endothelial growth factor B): (TS25, immunohistochemistry) PMID:10340753; (TS23, immunohistochemistry) PMID:10340753
- Col9a3 (collagen, type IX, alpha 3): (TS23, RNA in situ) PMID:21267068
- Mef2b (myocyte enhancer factor 2B): (TS24, RNA in situ) PMID:8668199
- Ca13 (carbonic anhydrase 13): (TS23, RNA in situ) PMID:21267068
- Sepsecs (Sep (O-phosphoserine) tRNA:Sec (selenocysteine) tRNA synthase): (TS23, RNA in situ) PMID:21267068
- P4ha2 (procollagen-proline, 2-oxoglutarate 4-dioxygenase (proline 4-hydroxylase), alpha II polypeptide): (TS23, RNA in situ) PMID:21267068
- Nup43 (nucleoporin 43): (TS23, RNA in situ) PMID:21267068
- Ckm (creatine kinase, muscle): (TS22, RNA in situ) PMID:10417818
- Csrp3 (cysteine and glycine-rich protein 3): (TS22, RNA in situ) PMID:9382869
- Pitx1 (paired-like homeodomain transcription factor 1): (TS23, RNA in situ) PMID:9226452
- Sox9 (SRY (sex determining region Y)-box 9): (TS23, RNA in situ) PMID:21267068
- Cluh (clustered mitochondria homolog): (TS23, RNA in situ) PMID:21267068

Further genes annotated to more specific terms (78):
- Aco1 (aconitase 1)
- Actc1 (actin, alpha, cardiac muscle 1)
- Acyp2 (acylphosphatase 2, muscle type)
- Adamts5 (ADAM metallopeptidase with thrombospondin type 1 motif 5)
- Ahr (aryl-hydrocarbon receptor)
- Akap9 (A kinase anchor protein 9)
- Ank3 (ankyrin 3, epithelial)
- Ankrd2 (ankyrin repeat domain 2)
- Arnt (aryl hydrocarbon receptor nuclear translocator)
- Asic3 (acid-sensing ion channel 3)
- Asns (asparagine synthetase)
- Aurka (aurora kinase A)
- Baalc (brain and acute leukemia, cytoplasmic)
- Btbd3 (BTB domain containing 3)
- Cacnb1 (calcium channel, voltage-dependent, beta 1 subunit)
- Capn2 (calpain 2)
- Capn6 (calpain 6)
- Casp3 (caspase 3)
- Chrna1 (cholinergic receptor nicotinic alpha 1 subunit)
- Chrng (cholinergic receptor, nicotinic, gamma polypeptide)
- Cited1 (Cbp/p300-interacting transactivator with Glu/Asp-rich carboxy-terminal domain 1)
- Cldn11 (claudin 11)
- Csrp2 (cysteine and glycine-rich protein 2)
- Ctcf (CCCTC-binding factor)
- Dcun1d5 (defective in cullin neddylation 1 domain containing 5)
- Des (desmin)
- Dmpk (dystrophia myotonica-protein kinase)
- Dpt (dermatopontin)
- Enpp2 (ectonucleotide pyrophosphatase/phosphodiesterase 2)
- Ephb3 (Eph receptor B3)
- Ephb4 (Eph receptor B4)
- Fhod3 (formin homology 2 domain containing 3)
- Flnc (filamin C, gamma)
- Fndc5 (fibronectin type III domain containing 5)
- Foxo1 (forkhead box O1)
- Gata4 (GATA binding protein 4)
- Gpr83 (G protein-coupled receptor 83)
- Heatr1 (HEAT repeat containing 1)
- Hes6 (hairy and enhancer of split 6)
- Hmga2 (high mobility group AT-hook 2)
- Hs3st3a1 (heparan sulfate (glucosamine) 3-O-sulfotransferase 3A1)
- Igf2 (insulin-like growth factor 2)
- Itga6 (integrin alpha 6)
- Itga7 (integrin alpha 7)
- Lpl (lipoprotein lipase)
- Lrrc15 (leucine rich repeat containing 15)
- Lrrc32 (leucine rich repeat containing 32)
- Lrrcc1 (leucine rich repeat and coiled-coil domain containing 1)
- Mc1r (melanocortin 1 receptor)
- Mir503hg (Mir503, Mir351, and Mir322 host gene)
- Msc (musculin)
- Mstn (myostatin)
- Myh1 (myosin, heavy polypeptide 1, skeletal muscle, adult)
- Myh4 (myosin, heavy polypeptide 4, skeletal muscle)
- Myh7 (myosin, heavy polypeptide 7, cardiac muscle, beta)
- Myl1 (myosin, light polypeptide 1)
- Myo18b (myosin XVIIIb)
- Myod1 (myogenic differentiation 1)
- Nebl (nebulette)
- Nrk (Nik related kinase)
- Nxpe2 (neurexophilin and PC-esterase domain family, member 2)
- Pcna (proliferating cell nuclear antigen)
- Pygm (muscle glycogen phosphorylase)
- Rock1 (Rho-associated coiled-coil containing protein kinase 1)
- Rock2 (Rho-associated coiled-coil containing protein kinase 2)
- Sema6b (sema domain, transmembrane domain (TM), and cytoplasmic domain, (semaphorin) 6B)
- Slc25a3 (solute carrier family 25 (mitochondrial carrier, phosphate carrier), member 3)
- Stat1 (signal transducer and activator of transcription 1)
- Syne1 (spectrin repeat containing, nuclear envelope 1)
- Syp (synaptophysin)
- Syt1 (synaptotagmin I)
- Tead4 (TEA domain family member 4)
- Thbs4 (thrombospondin 4)
- Tmed2 (transmembrane p24 trafficking protein 2)
- Tmem14c (transmembrane protein 14C)
- Wfikkn1 (WAP, FS, Ig, KU, and NTR-containing protein 1)
- Wls (wntless WNT ligand secretion mediator)
- Wt1 (WT1 transcription factor)
